# CCND1 20090754 ChIP-ChIP RETINA Mouse

Organism: Mus musculus
Source: Enrichr library ChEA 2022
Set type: target genes near binding peaks of a transcription factor in ChIP experiments
Resource: https://maayanlab.cloud/chea3/

Genes (1472):
Kifc2, Wnk1, Dolpp1, Efnb1, Ndufa10, Pop7, Vcpip1, Actl6a, Blm, Fbxl22, Plekhg2, Hyal2, Mgst3, Txlna, Rnf167, B3galnt2, Lsm3, Lpxn, Snrpd2, Irgq, Serpini1, Mthfd2, Nup50, Git1, Dnajc14,
Pls3, Cyfip1, Mxd4, Nudt16l1, Axin1, Itpr1, Rab11b, Rras, Rtn4, Nup62, Uqcrq, Sec61b, Nt5m, Sh3bp4, Zfr, Eif5, Tbl2, Klhl9, Chmp2a, Hes6, Hacl2, Casc3, Cdca2, Ubqln4, Ptrh1,
Lin28b, Usp11, Phospho2, Psmd12, Asrgl1, Ticam1, Cops7b, Spag7, Actb, Slc9d1, Rhoq, Atg9a, Klhl26, Acbd4, Nasp, L3mbtl3, Ptbp1, Tro, Tnpo2, Scn2b, Mnd1, Srd5a1, Skil, Map3k6, Cdca7,
Tpp1, Otx1, Pik3r2, Pdgfra, Muc1, Eef2, Ncam1, Ormdl3, Pomt1, Hes7, Kcnn2, Rtn3, Aurkb, Mmachc, Tnfaip1, Xrcc3, Ogg1, Gpx7, Hcfc1, Sertad1, Ipo13, Hus1, Atp6v1a, Cenpa, Pcna,
Maged2, Slc2a4, Ube2l6, Abtb1, Col25a1, Farp2, Inppl1, Sall1, Hivep1, Eif2ak3, Thap7, Klhl7, Fem1b, Ggn, Pcf11, Smcr8, Incenp, Adi1, Fntb, Bcl7b, Tbx6, Ash2l, Wbp2, Eml4, Eno3,
Parva, Ccdc9, Tdrd1, Rnd2, Capza1, Gpr108, Ddx41, Tmem106b, Hbp1, Narf, Uxs1, Nup85, Pcdh10, R3hdm1, Asb1, Plxdc1, Slc16a6, Rchy1, Ptges2, Fgf8, Psmb6, Dact1, Chek2, Nr2f1, Mycn,
U2af2, Paxip1, Katna1, Xkr5, Ppm1b, Xab2, Aff4, Nxph3, Pgm2l1, Chmp7, Kazald1, Igf1r, Srf, Ppm1k, Caskin2, Tmem80, Tceal1, Mrpl51, Grhpr, Dido1, Dctn5, Brd2, Ipmk, Mllt10, Hectd3,
Tubg1, Map2k7, Ubap2l, Ube2t, Psmd10, Crabp2, Tdp1, Tfrc, Ctbp1, Iws1, Wasf1, Il23a, Gna12, Mef2b, Ypel3, Abcb8, Slc33a1, Mtbp, Cdc26, Prx, Id3, Rgs9bp, Capn2, Drg1, Smad4,
Hspb6, Ftsj3, Qdpr, Ctf1, Cdk2, Efna4, Top2b, Trim7, Mvd, Glcci1, Col12a1, Ftsj1, Strn4, Fbxo8, Tyw2, Ttc16, Dnm2, Prkci, Abcf3, Rab5a, Sox12, Wipi1, Idi1, Dync1i2, Prpf8,
Kbtbd8, Tmem138, Alms1, Paics, Znhit1, Rnf122, Tfb1m, Gabarapl1, Ppm1a, Bcl2l11, Shc3, Eed, Thap11, Cbx3, Dpf3, Nrtn, Negr1, Anapc13, Isl2, Fn1, Pten, Mrpl34, Oat, Psrc1, Itm2c,
Snap25, Cggbp1, Rps9, Rad51ap1, Atxn7l2, Ndufs1, Slc6a9, Ap2a1, Tnfrsf12a, Lrfn4, Tmtc3, Clpp, Marcks, Tcta, Shc1, Sirt3, Imp4, Vps37c, Tomm40, Cfl1, Pcbp4, Fahd1, Ndufb6, Egr1, Mapkapk3,
Pole3, Pias3, Dazap1, Wdr13, Bag4, Ppp1r15b, Commd8, Map4k1, Ncor2, Actn3, Thap2, Xrn2, Acp6, Mcrs1, Dusp1, Terf1, Gtpbp1, Stub1, Prdx2, Prpf31, Mvk, Tsnaxip1, Wbp1, Stk35, Pik3r3,
Polr3k, Tmem109, Chtf18, Aco2, Rttn, Zfyve21, Mynn, Scamp2, Icam5, Slc39a10, Zbtb7b, Cyp46a1, Camta2, Ddit3, Tbce, Trim28, Atp6v1d, Ap1g2, Enah, Tanc1, Gart, Bad, Mtf2, Aff1, Igfbp2,
Eya3, Vrk3, Polr2a, Fzd10, Nfatc3, Eif4e2, Ube2d3, Rnd1, Dars2, Opa3, Phf12, Cic, Sema6a, Gtpbp2, Syvn1, Ypel4, Ccdc28b, Gspt1, Rfxank, Abtb2, Fdxr, Stab1, Cdc5l, Nucb2, Klf7,
Fkbp11, Ccni, Dbi, Smarca2, Dnajc7, Tmtc2, Igsf9, Syngr1, Vgll4, Ergic3, Hexim1, Fkbp14, Tssc4, Armcx1, Sumf2, Rnf4, Id2, Brms1l, Dll3, Tcf7l2, Mad2l2, Bcl11b, Tbc1d13, Foxp3, Dnase1l1,
Lrrc42, Cd2bp2, Prkcsh, Mapre2, Pank4, Usp22, Timm22, Meis1, Elovl4, Ranbp1, Ndel1, Whr1, Dpp3, Tubb2b, Loxl2, Pold3, Rai14, Rpl3, Rpp40, Apbb1, Ift122, Srebf2, Zfp91, Snai1, Cdc42se1,
Armc5, Usp5, Rhebl1, Nmt1, Cks2, Rtkn, Pla2g6, Sart3, Foxred1, Tcp11l2, Cntnap1, Has2, Pigl, Slbp, Pcdh17, Mpp2, Irf2bp1, Hic2, Ppp1r3f, Pfkfb2, Ints3, Pitpnc1, Ralbp1, Pfn1, Banp,
Mbd6, G0s2, Ezh2, Cdk2ap1, Sugt1, Wnt7b, Nat10, Rabif, Ephb4, Smad7, Vim, Abcf2, Bsdc1, Col1a2, Btn2a2, Rnf44, Mcm4, Kbtbd3, Anapc1, Morf4l1, Dnmt1, Esrra, Lcn2, Mrpl13, Nol6,
Mcm6, Nfx1, Rplp1, Gse1, Ahsa1, Rheb, Plscr3, Med19, Tbc1d24, Slc25a25, Gosr1, Timm13, Acss2, Psmb10, Sptlc2, Pbx4, Ier2, Fbxl12, Zdhhc24, Hip1, Wfs1, Lnx2, Idh3g, Jun, Ywhaz,
Dcxr, Sacm1l, Pask, Btf3l4, Dusp6, Nfia, Ccnt1, Vtn, Fhod1, Anapc5, Snapc5, Ndufa13, Csnk1d, Mus81, Cpt1c, Arhgap1, Atg4a, Klhdc3, Dtl, Rbpms2, Atp6v1f, Eef1b2, Wsb1, Spag8, Cdr2,
Gpr19, Plrg1, Stim1, Dph5, Psmd13, Fign, Dpagt1, B3gnt5, Runx1, Cacnb1, Ndufs8, Wwtr1, Hmmr, Bud13, Eaf2, Alg2, RNASET2, Gpbp1l1, Tesk2, Cnot3, Derl2, Got1, Myl4, Golph3l, Insl6,
Git2, Nnt, Hsp90ab1, Pms2, Nab2, Aph1b, Alkbh6, Map3k11, Slc16a13, Csnk2b, Mis12, Helz, Kcnu1, Grip1, Usp3, Ubc, Oaz1, Fis1, Gpr137, Calcoco1, Asxl1, Clspn, Leng8, Brca1, Lrrc45,
Shkbp1, Urod, Akap8l, Ddx5, Aaas, Chchd5, Ptch1, Sesn3, Pias4, Mrpl18, Ddx49, Rbbp9, Serinc2, Aldh2, Carf, Serinc1, Wars2, Samd4b, Rfx5, Hddc3, Slc43a2, Klf16, Rps5, Rbmx, Son,
Pitx3, Ap3m2, Fads1, Klhl18, Pef1, Rpp14, Rassf3, Dedd2, Psmb3, Rsu1, Rnf38, Npc2, Hipk2, Gpc6, Tbc1d23, Cdk8, Anks3, Bcas3, Map3k2, Atp6v0d1, Phf10, Brd8, Gsk3a, Snx12, Gdf9,
Ifrd1, Prkag1, Ncoa5, Tob1, Glul, Pou2f1, Aup1, Gsk3b, Dcps, Mettl4, Fbxo44, Cbx4, Uhrf1, Zfyve1, Gla, Ssbp3, Sorcs3, Birc2, Ppm1d, Itpkc, Gal3st3, Cks1b, Mbd3, Phf5a, Gtf2i,
Baz1b, Ifit2, Gmfg, Clcn2, Mapk7, Tlcd1, Acyp1, Mafb, Insig1, Srebf1, Hey1, Rpa3, Dnajc17, Ift38, Dyrk2, Ccdc40, Kif13a, Mest, Actr6, Dusp7, Add3, Mlh1, Birc5, Prkab2, Emx2,
Mllt6, Fscn1, Fbxo9, Scamp3, Ap4m1, Dnajb11, Rock1, Anp32a, Atf7ip, Eftud2, Ccnd2, Ift20, Ensa, Tpi1, Huwe1, Tpp2, Sfxn5, Dnajb12, Coro1c, Ewsr1, Sgta, Shoc2, Sass6, Cct5, Lrch4,
Mrpl27, Pus3, Top2a, Irf2, Rnf130, Heatr1, Fos, Usp38, Uspl1, Tlx2, Slc33a2, Pkd2l2, Prr14, Clic1, Tcp1, Leng9, Sema5b, Nmt2, Plxna2, Magi3, Ubr2, Snap23, Ddx54, Tom1l2, Zbed3,
Plekha8, Ppp2r1a, Dab1, Xrcc6, Chfr, Cnn3, Golga7, Set, Hoxa2, Prcp, Rnf32, Tgfbr1, Ranbp9, Btd, Midn, Sp1, Tmem147, Dync1li1, Vkorc1l1, Ltbp4, Sf1, Rpl39, Ppt2, Mrps18b, Ccnt2,
Trim45, Tkt, Aak1, Ap1m1, Sars2, Sfxn3, Nog, Blcap, Cryzl1, Cdc42ep2, Mc4r, Pigf, Lrp8, Nudt18, Zbtb8os, Galt, Klf10, Cope, Cds2, Zfyve19, Hax1, Slc35a4, Hagh, Nusap1, Inpp5f,
Paip2, Mrpl37, Gdpd1, Lnpep, Pard6a, Fosb, Ttll1, Ube2c, Tmem87a, Rnf126, Lzts2, Rbm4, Trim23, Stard4, Pcmt1, Per1, Ptprg, Immt, Zbtb6, Creb3l2, Arid5b, Tmem43, Sap130, Pfkl, Gtpbp6,
Zmym3, Tssk6, Spry4, Rnps1, Mpdu1, Efna1, Vps35, Rbbp4, Six5, Dusp10, Elmo2, Cnksr3, Cish, Mrpl15, Pspc1, Phkg2, Pfdn2, Traf7, Rnf6, Fus, Nlk, Phf13, Bivm, Fzd2, Ube2b,
Sap30, Rabac1, Mdk, Mat2b, Pim3, Mtfmt, Rmnd5a, Las1l, Rbl2, Rnf24, Xpc, Vcp, Zdhhc16, Slc3a2, Dvl2, Tesk1, Rps27a, Rcor1, Cdk5r2, Tle1, Hs3st3b1, Abhd11, Tk1, Mccc1, Fndc3a,
Fbxo5, Cops3, Ankrd16, Psenen, Tbl1x, Rs1, Nono, Pou3f3, Sec23a, Axin2, Dnpep, Ctns, Gale, Pafah2, Cbll1, Hspa14, Mnt, Uap1l1, Pcbp1, Dedd, Efna5, Tarbp2, Nr4a2, Zfp36l2, Parp11,
Smug1, Slc25a23, Slc4a2, Psmc5, Rpl18, Ttbk1, Rab30, Plcb3, Usp1, Fbxo2, Dus3l, Foxp4, Hspa8, Creb3, Pex5, Ing4, Trim27, Pmpcb, Rgmb, Etfdh, Eif5b, Ppp1cb, Hdac6, Jarid2, Ddr1,
Wdr75, Bet1l, Tcf19, Rhoa, Prpf4, Tmed10, Rap2a, Mical1, Bpgm, Khsrp, Man1b1, Csnk2a1, Pla2g12a, Rpl19, Cacybp, Rabl3, Arsk, Psma5, Fasn, Pdcd10, Cct2, Fbxw11, Aldoa, Ankrd49, Il17rc,
Spred3, Tnfaip8, Ubl5, Txndc9, Trappc3, St13, Lamc1, Epha4, Stmn1, Pcmtd2, Senp8, Mllt11, Uchl1, Ppme1, Uvrag, Ppp1r13l, Sdf2, Fstl3, Hadhb, Bnip3l, Thop1, Tst, Rps25, Kctd9, Ankrd27,
Spty2d1, Hmg20b, Lmo4, Dyrk1b, Mrps12, Emp3, Arid4b, Cbr1, Nek8, Trim32, Aasdhppt, Arrdc4, Zcwpw1, Pa2g4, Eif5a, Bcl11a, Acd, Agpat1, Ing1, Ranbp10, Nup153, Ppp1r7, Mgrn1, Ppp1r10, Smad6,
Nlgn2, Gabpa, Kctd7, Blzf1, Txndc12, Apbb3, Tsen34, Ywhae, Phpt1, Hmg20a, Bysl, Anapc10, Nfatc4, Stx16, App, Slc27a1, Arpc4, Slc26a6, Hoxb3, Polr2b, Emilin1, Hint3, Tmed9, Gli1, Kif24,
Itih5, Peg3, Pnkd, Prpf40a, Actr1a, Gpr137b, Spred2, Rfk, Dck, Creld1, Timm9, Lrba, Dach1, Lgmn, Zswim4, Plaa, Tfg, Med31, Paf1, Grn, Ubn1, Asgr1, Nr6a1, Trappc4, Nrn1,
Rgma, Unc45a, Pafah1b3, Etfb, Fgf12, Rpgrip1, Mrrf, Atxn2l, Atm, Pax3, Kcnj2, Snrpa, Sf3a2, Hs2st1, Ndufb10, Ift80, Hirip3, Elk3, Igfbp5, Slc19a2, Socs3, Rab8a, Prrt1, Psap, Gabpb2,
Tfpt, Arhgap17, Pdk2, Arhgef3, Cchcr1, Ap2a2, Tln1, Slc25a11, Eme1, Map3k12, Zic2, Tacc3, Acbd5, Ddah2, Grik5, Fbxl19, Cdkl3, Arhgap26, Ogdh, Wnt5a, Prkdc, Syngr4, Haghl, Zwilch, Sharpin,
Hoxa1, Trim46, Lrrc56, Tspan31, Fgfr1op2, Maf1, Ube2i, Bclaf1, Ecd, Thrap3, Nsun4, Spry2, Rps6ka2, Abca7, Usp29, Nsun2, Sec23b, E2f3, Rin3, Hyou1, Vps37d, Epm2aip1, U2af1l4, Thnsl1, Mef2d,
Akt1s1, Slc31a1, Higd2a, Scnm1, Nudcd1, Trib1, Anp32e, Map3k14, Cct3, Myh10, Sil1, Igsf8, Pde4dip, Tox, Zmat5, Cdk5, Hspa2, Eif4a1, Scly, Atf7, Ppp2r5b, Asxl2, Usp47, Hcfc1r1, Gbf1,
Nup133, Prkar1a, Lmbr1l, Tbc1d17, Dvl3, Cnot4, Psma1, Poln, Pelo, Ralb, Irs1, Gstm5, Pex16, Hmgb2, Vps72, Bicd2, Akap8, Med25, Cited2, Zfp36l1, Nfe2l2, Tle3, Fscn2, Rps19, Elp4,
Ptpn12, Afmid, Eif2s1, Igf2bp1, Derl1, Cox6b2, Sfpq, Socs1, Ccng2, Spag1, Rdm1, Tcf25, Cxcr4, Ndufa2, Slc41a3, Notch4, Pde6d, Ccdc12, Alkbh5, Gamt, Fbxw5, Cdc25a, Slc19a1, Apeh, Nlgn3,
Lrp4, Igf2bp3, Mthfd1, Msh5, Rpl36, Smg7, Josd1, Nr2f2, Cct6b, Copz1, Tmem143, Ddb1, Eif2b2, Prepl, Myd88, Alg14, Slc6a8, Flcn, Pdcl3, Tmem67, Lck, Smg6, Nolc1, Cry1, Nucleolin,
Cab39l, Pold2, Abcd2, Lsm4, Cops5, Pfkfb3, Smarcd3, Dcun1d4, Topors, Herpud1, Fbxl15, Wif1, Glb1, Wdr12, Tpr, Socs2, Kif20a, Mmab, Pcdh18, Kcnab2, Thoc6, Trit1, Cpsf4, Mospd3, Ilf3,
Lcmt1, Hsd17b4, Efnb3, Dusp4, Erh, Acox1, Rab25, Dusp23, Mpst, Jmjd4, Maff, Mark2, Sdha, Rpl10, Ric8b, Tgif2, Sesn2, Stt3a, Itga3, Mon1b, Elovl6, Mcoln1, Tmem69, Supv3l1, Stip1,
Rreb1, Rhbdd3, Tceal8, Ccdc77, Mgat1, Sbk1, Rnf31, Stx17, Rbm14, Npm3, Ddt, Aamp, Cd164, Pabpn1, Pak4, Lasp1, Zwint, Hspa5, Mad2l1bp, Ddx3x, Bckdha, Mfn2, Vasp, Pcdh7, Sh3bp5l,
Slc35b1, Olfml3, Cdk2ap2, Psme2, Gtf3c2, Plekhj1, Pigt, Scamp1, Supt4a, Cdc42ep4, Cct7, Pdcl, Pip5k1b, Abhd8, Tob2, Ankfy1, Nfic, Nbr1, Ubtf, Ppp1r14b, Rab1b, Mrps14, Klf6, Chd4, Sertad3,
Dctn4, Atp6v1e1, Smarcc1, Tmem59, Rspry1, Plagl2, Irx5, Lrig1, Csde1, Acadsb, Agpat4, St7l, Nrp1, Slc25a28, Rplp2, Prr11, Txn2, Ell, Got2, Me2, Aldh6a1, Lrp1, Pbx2, Taldo1, Thbs3,
Fem1a, Cse1l, Ddit4, Stk40, Bst2, Tpm4, Prrx1, Capns1, Wbp11, Cep57, Llgl2, Laptm4a, Rpusd2, Rasa4, Zic5, Lbh, B3galt4, Pgm2, Msh3, Yif1a, Acat2, Frg1, Rap2b, Qpctl, Sf3b2,
Exosc5, Mxi1, Vat1, Sox4, Gtf3c1, Pfkfb4, Cnn2, Trip10, Tmem129, Mlx, Klf13, Fkbp10, Gtf2f1, Gabarap, Gtf2e1, Hadha, Nudcd2, Myg1, Dnaaf19, Ptcd1, Pcgf1, Tnrc6b, Pigo, Idh1, Ogfod1,
Spa17, Wipi2, Fbxl13, Ptma, Clk4, Ints7, Islr2, Polr2h, Prkce, Rpl4, Wdr59, Zpbp2, Kif1b, Ldb1, Fdft1, Ppox, Ankrd40, Tmem70, Pin1, Bambi, Plekhh3, Cdh11, Tbc1d10b, Gatad2a, Nup88,
Nefl, Napa, Top3a, Cdca3, Rrm2, Crb3, Pccb, Prmt2, Cmtm3, Tgfbrap1, Gata3, Arl6ip6, B4galt1, Copb2, Zcchc14, Nfe2l1, Katnb1, Spop, Phf23, Acad11, Abcc5, M6pr, Zfp1, Hdlbp, Max,
Ddx42, Hemgn, Sphk2, Chek1, Zbtb5, Deaf1, Arhgap19, Pim1, Zc3h3, Slc25a37, Ivns1abp, Pcgf2, Lipe, Leprot, Ppp1r8, Aip, Abce1, Spsb2, Rps16, Lars2, Slc25a35, Etv1, Lrrc24, Rnf5, Ubb,
Rabep2, Timd4, Ube2h, Gnb2, Col13a1, Msrb2, Numbl, Clec11a, Ak2, Parp3, Nde1, Tmem41b, Nek2, Gadd45g, Osr2, Fiz1, Sin3a, Krtcap2, Sufu, Rab8b, Nfya, Tial1, Rps12, Shmt2, Immp1l,
Igfbp4, Heatr3, Nudt5, Acin1, Ubap2, Aipl1, Bcl2l12, Ube4a, Aldh18a1, Nfatc2ip, Acsl5, Zdhhc5, Prcc, Nxn, Rnf13, Rpusd1, Myl6b, Mcm2, Nphp4, Clpx, Pknox2, Syt1

Study: PMID:20090754
